microRNA set: GO0006686 sphingomyelin biosynthetic process
Species: Homo sapiens
Database: miEAA, miRWalk GO mature

microRNAs (17):
hsa-miR-192-5p, hsa-miR-375-3p, hsa-miR-16-5p, hsa-miR-32-5p, hsa-miR-122-5p, hsa-miR-374b-5p, hsa-miR-98-5p, hsa-miR-93-5p, hsa-miR-19b-3p, hsa-miR-130b-3p, hsa-miR-92a-3p, hsa-miR-335-5p, hsa-miR-186-5p, hsa-miR-124-3p, hsa-miR-615-3p, hsa-miR-33a-5p, hsa-miR-744-5p
